GO term: ganglioside GM2 binding
Species: Rattus norvegicus
Database: Gene Ontology annotations
Description: Binding to ganglioside GM2.
Identifier: GO:1905574
Parent terms: is a carboxylic acid binding; is a ganglioside binding
Aspect: molecular function
Evidence codes: ISO sequence orthology

Genes annotated directly (1):
- Psap (prosaposin): enables, ISO
